# Hallucinations

Organism: Homo sapiens
Source: Rat Genome Database disease ontology annotations
Evidence codes: EXP inferred from experiment; IAGP association of genotype and phenotype

Subjectively experienced sensations in the absence of an appropriate stimulus, but which are regarded by the individual as real. They may be of organic origin or associated with MENTAL DISORDERS.

Genes annotated directly (30):
- SCN4A (sodium voltage-gated channel alpha subunit 4): IAGP from ClinVar PMID:1310898
- PNPO (pyridoxamine 5'-phosphate oxidase): IAGP from ClinVar PMID:17216302
- SYNJ1 (synaptojanin 1): IAGP from ClinVar PMID:28492532
- NOTCH3 (notch receptor 3): IAGP from ClinVar PMID:11102981; IAGP from ClinVar PMID:12810003; IAGP from ClinVar PMID:24086431; 1 more
- SCN8A (sodium voltage-gated channel alpha subunit 8): IAGP from ClinVar PMID:25741868
- DMD (dystrophin): IAGP from ClinVar PMID:25741868
- GAMT (guanidinoacetate N-methyltransferase): IAGP from ClinVar PMID:24415674
- TSC2 (TSC complex subunit 2): IAGP from ClinVar PMID:25741868
- NOTCH1 (notch receptor 1): IAGP from ClinVar PMID:25741868
- CCK (cholecystokinin): IAGP PMID:12777967
- CACNA1H (calcium voltage-gated channel subunit alpha1 H): IAGP from ClinVar PMID:15048902
- EARS2 (glutamyl-tRNA synthetase 2, mitochondrial): IAGP from ClinVar PMID:22492562
- HOMER1 (homer scaffold protein 1): EXP from CTD PMID:24126708
- MCPH1 (microcephalin 1): IAGP from ClinVar PMID:28492532
- MRPL3 (mitochondrial ribosomal protein L3): IAGP from ClinVar PMID:28492532
- HIVEP2 (HIVEP zinc finger 2): IAGP from ClinVar PMID:12527760
- LRSAM1 (leucine rich repeat and sterile alpha motif containing 1): IAGP from ClinVar PMID:25741868
- KCNH2 (potassium voltage-gated channel subfamily H member 2): IAGP from ClinVar PMID:10973849
- TMPRSS3 (transmembrane serine protease 3): IAGP from ClinVar PMID:16283880; IAGP from ClinVar PMID:23967202; IAGP from ClinVar PMID:24033266
- CHEK2 (checkpoint kinase 2): IAGP from ClinVar PMID:10617473
- HTR2A (5-hydroxytryptamine receptor 2A): EXP from CTD PMID:29748632
- CCKAR (cholecystokinin A receptor): IAGP PMID:10572328; IAGP PMID:12777967
- MAX (MYC associated transcriptional regulator X): IAGP from ClinVar PMID:25741868
- UTP20 (UTP20 small subunit processome component): IAGP from ClinVar PMID:25741868
- TARDBP (TAR DNA binding protein): IAGP from ClinVar PMID:18309045
- SLC6A1 (solute carrier family 6 member 1): IAGP from ClinVar PMID:28492532
- PIK3CD (phosphatidylinositol-4,5-bisphosphate 3-kinase catalytic subunit delta): IAGP from ClinVar PMID:28492532
- BRAT1 (BRCA1 associated ATM activator 1): IAGP from ClinVar PMID:26467025
- COL1A1 (collagen type I alpha 1 chain): IAGP from ClinVar PMID:16786509
- PPM1D (protein phosphatase, Mg2+/Mn2+ dependent 1D): IAGP from ClinVar PMID:25741868

Genes annotated directly: IAGP from ClinVar (5):
LTBP4, ASH1L, HTR2C, HNRNPU, TCF4

Identifier: DOID:9003126
Synonyms: Auditory Hallucination; Auditory Hallucinations; Body Sensation Hallucination; Body Sensation Hallucinations; Dissociative Hallucination; Dissociative Hallucinations
Parent terms: is a Perceptual Disorders
